# KARS

Organism: Homo sapiens
Source: Enrichr library BioPlex 2017
Set type: proteins that physically interact with the named protein or belong to its complex
Resource: http://bioplex.hms.harvard.edu/

Genes (13):
- DARS1 (aspartyl-tRNA synthetase 1)
- SDCCAG8 (SHH signaling and ciliogenesis regulator SDCCAG8)
- IARS1 (isoleucyl-tRNA synthetase 1)
- QARS
- MARS1 (methionyl-tRNA synthetase 1)
- RARS1 (arginyl-tRNA synthetase 1)
- TARS3 (threonyl-tRNA synthetase 3)
- LARS1 (leucyl-tRNA synthetase 1)
- EEF1E1 (eukaryotic translation elongation factor 1 epsilon 1)
- AIMP1 (aminoacyl tRNA synthetase complex interacting multifunctional protein 1)
- AIMP2 (aminoacyl tRNA synthetase complex interacting multifunctional protein 2)
- EPRS1 (glutamyl-prolyl-tRNA synthetase 1)
- LRRFIP2 (LRR binding FLII interacting protein 2)
